Set: plts-Sil-tg only, common 1+4
Species: Homo sapiens
Database: Enrichr library Enrichr Users Contributed Lists 2020
Set type: gene lists contributed by users
Resource: https://maayanlab.cloud/Enrichr

Genes (16):
FRYL, SCAMP1, ACOT7, GPX3, PLA2G4A, APOB, SERPINC1, DBI, SEC24B, NPM3, IL2RA, S100A1, MLEC, RPS27, C1QA, SNRPD1
